# rno-miR-770-5p

Organism: Rattus norvegicus
Source: miRDB v6.0
Method: targets predicted by MirTarget, scored from 50 to 100; a score above 80 is most likely real

Predicted targets, score 80 to 90 (29):
- Acat1 (acetyl-CoA acetyltransferase 1)
- Adam17 (ADAM metallopeptidase domain 17)
- Appbp2 (amyloid beta precursor protein binding protein 2)
- Bach2 (BACH transcriptional regulator 2)
- Bcl10 (BCL10, immune signaling adaptor)
- Cd38 (CD38 molecule)
- Cisd1 (CDGSH iron sulfur domain 1)
- Csde1 (cold shock domain containing E1)
- Eml5 (EMAP like 5)
- Foxk2 (forkhead box K2)
- Golga1 (golgin A1)
- Gpx7 (glutathione peroxidase 7)
- Higd1a (HIG1 hypoxia inducible domain family, member 1A)
- Krt71 (keratin 71)
- Lgalsl (galectin-like)
- Mapk1 (mitogen activated protein kinase 1)
- Mier3 (MIER family member 3)
- Nap1l5 (nucleosome assembly protein 1-like 5)
- Nfatc3 (nuclear factor of activated T-cells 3)
- Nr4a3 (nuclear receptor subfamily 4, group A, member 3)
- Rbak (RB-associated KRAB zinc finger)
- Rgs8 (regulator of G-protein signaling 8)
- Scn1a (sodium voltage-gated channel alpha subunit 1)
- Stam (signal transducing adaptor molecule)
- Stk10 (serine/threonine kinase 10)
- Tor1b (torsin family 1, member B)
- Trhde (thyrotropin-releasing hormone degrading enzyme)
- Zdhhc11 (zDHHC palmitoyltransferase 11)
- Zmym4 (zinc finger MYM-type containing 4)

Predicted targets, score 90 to 100 (9):
- Ascc1 (activating signal cointegrator 1 complex subunit 1)
- Dazap2 (DAZ associated protein 2)
- Hoxd10 (homeo box D10)
- Ipo7 (importin 7)
- Narf (nuclear prelamin A recognition factor)
- Nxn (nucleoredoxin)
- Olr1271 (olfactory receptor 1271)
- Rnf215 (ring finger protein 215)
- Zfp644 (zinc finger protein 644)

Transcript models since retired from RefSeq, score 80 or more (1):
NM_001107027
